Disease: opiate dependence
Species: Rattus norvegicus
Database: Rat Genome Database disease ontology annotations
Description: A drug dependence that involves the continued use of opiate drugs despite despite problems related to use of the substance.
Identifier: DOID:2559
Synonyms: Disorder, Opioid-Related; Narcotic Abuse; Narcotic Abuses; Narcotic Addiction; Narcotic Dependence; ODS1
Parent terms: is a Narcotic-Related Disorders; is a drug dependence
Child terms with annotated genes: morphine dependence (46); heroin dependence (70)
Evidence codes: IEP expression pattern; ISO sequence orthology

Genes annotated directly (30):
- Abcb1a (ATP binding cassette subfamily B member 1A): ISO PMID:24950410 | severity, ISO PMID:27061230 | susceptibility, ISO PMID:24086514 | treatment, ISO PMID:17178268
- Akt1 (AKT serine/threonine kinase 1): sexual dimorphism, IEP PMID:31071414
- Ankk1 (ankyrin repeat and kinase domain containing 1): susceptibility, ISO PMID:19373123
- Arrb2 (arrestin, beta 2): ISO PMID:14969742 | treatment, ISO PMID:20514076
- Avp (arginine vasopressin): ISO PMID:23406607
- Bdnf (brain-derived neurotrophic factor): ISO PMID:21890593
- Bmper (BMP-binding endothelial regulator): ISO from CTD PMID:18438686 | susceptibility, ISO PMID:18438686
- C3 (complement C3): ISO PMID:23850638
- C9 (complement C9): ISO from CTD PMID:18438686 | susceptibility, ISO PMID:18438686
- Ces1d (carboxylesterase 1D): ISO from CTD PMID:12679808
- Comt (catechol-O-methyltransferase): severity, ISO PMID:27061230 | treatment, ISO PMID:32407152
- Crp (C-reactive protein): ISO PMID:23850638
- Cyp2d4 (cytochrome P450, family 2, subfamily d, polypeptide 4): treatment, ISO PMID:10653207
- Drd2 (dopamine receptor D2): susceptibility, ISO PMID:19373123 | treatment, ISO PMID:19373123
- Gal (galanin and GMAP prepropeptide): susceptibility, ISO PMID:24086514
- Galr1 (galanin receptor 1): susceptibility, ISO PMID:32757697
- Grk2 (G protein-coupled receptor kinase 2): ISO PMID:14969742
- Grk6 (G protein-coupled receptor kinase 6): ISO PMID:14969742
- Nav3 (neuron navigator 3): ISO from CTD PMID:18438686 | susceptibility, ISO PMID:18438686
- Ngf (nerve growth factor): ISO PMID:26440527; ISO PMID:29224006
- Npy1r (neuropeptide Y receptor Y1): ISO PMID:32757697 | susceptibility, ISO PMID:31689297
- Ntsr1 (neurotensin receptor 1): susceptibility, ISO PMID:26384852
- Oprd1 (opioid receptor, delta 1): ISO PMID:17622222; ISO PMID:22795689; ISO PMID:24533225; 1 more | susceptibility, ISO PMID:24086514; ISO PMID:28656735 | treatment, ISO PMID:23612435; ISO PMID:26233486; ISO PMID:37531661
- Oprk1 (opioid receptor, kappa 1): ISO PMID:17622222
- Oprm1 (opioid receptor, mu 1): ISO PMID:12815747; ISO PMID:14969742; ISO PMID:18181266; 4 more | susceptibility, ISO PMID:24086514 | treatment, ISO PMID:19429175; ISO PMID:23226066; ISO PMID:27958381; 1 more
- Pdyn (prodynorphin): ISO PMID:22443215 | sexual dimorphism, ISO PMID:19298317 | susceptibility, ISO PMID:28656735
- Penk (proenkephalin): ISO from CTD PMID:10321497
- Pomc (proopiomelanocortin): ISO PMID:31940647
- Ttc9 (tetratricopeptide repeat domain 9): ISO from CTD PMID:18438686 | susceptibility, ISO PMID:18438686
- Vegfa (vascular endothelial growth factor A): ISO PMID:29224006

Shown not to apply (3):
- Oprk1 : no association, ISO PMID:28656735
- Oprm1 : no association, ISO PMID:12960749; ISO PMID:18181266
- Pdyn : no association, ISO PMID:22443215; ISO PMID:28656735

Further genes annotated to more specific terms (82):
- Kcnj6 (potassium inwardly-rectifying channel, subfamily J, member 6)
- Mmp9 (matrix metallopeptidase 9)
- Atp2b1 (ATPase plasma membrane Ca2+ transporting 1)
- Nr3c2 (nuclear receptor subfamily 3, group C, member 2)
- Pnoc (prepronociceptin)
- Rgs11 (regulator of G-protein signaling 11)
- Grm2<em1>
- Ap2m1 (adaptor related protein complex 2 subunit mu 1)
- Fas (Fas cell surface death receptor)
- Tph1 (tryptophan hydroxylase 1)
- Rgs7 (regulator of G-protein signaling 7)
- Bcl2 (BCL2, apoptosis regulator)
- Hcrt (hypocretin neuropeptide precursor)
- Tph2 (tryptophan hydroxylase 2)
- Gabrg2 (gamma-aminobutyric acid type A receptor subunit gamma 2)
- Th (tyrosine hydroxylase)
- Adra1a (adrenoceptor alpha 1A)
- Gdnf (glial cell derived neurotrophic factor)
- Gria2 (glutamate ionotropic receptor AMPA type subunit 2)
- Gria3 (glutamate ionotropic receptor AMPA type subunit 3)
- Grin2a (glutamate ionotropic receptor NMDA type subunit 2A)
- Creb1 (cAMP responsive element binding protein 1)
- Ago2 (argonaute RISC catalytic component 2)
- Nr3c1 (nuclear receptor subfamily 3, group C, member 1)
- Adipoq (adiponectin, C1Q and collagen domain containing)
- Retn (resistin)
- Mc4r (melanocortin 4 receptor)
- Arc (activity-regulated cytoskeleton-associated protein)
- Oprl1 (opioid related nociceptin receptor 1)
- Fos (Fos proto-oncogene, AP-1 transcription factor subunit)
- Gad1 (glutamate decarboxylase 1)
- Crh (corticotropin releasing hormone)
- Abat (4-aminobutyrate aminotransferase)
- Bax (BCL2 associated X, apoptosis regulator)
- Drd4 (dopamine receptor D4)
- Npy5r (neuropeptide Y receptor Y5)
- Cartpt (CART prepropeptide)
- Lep (leptin)
- Gabra2 (gamma-aminobutyric acid type A receptor subunit alpha 2)
- Slc6a3 (solute carrier family 6 member 3)
- Dbi (diazepam binding inhibitor, acyl-CoA binding protein)
- Rgs6 (regulator of G-protein signaling 6)
- Mapk3 (mitogen activated protein kinase 3)
- Ncam1 (neural cell adhesion molecule 1)
- Rack1 (receptor for activated C kinase 1)
- Fosb (FosB proto-oncogene, AP-1 transcription factor subunit)
- Nps (neuropeptide S)
- Htr1b (5-hydroxytryptamine receptor 1B)
- Gabbr1 (gamma-aminobutyric acid type B receptor subunit 1)
- Crhbp (corticotropin releasing hormone binding protein)
- Grm5 (glutamate metabotropic receptor 5)
- Nos1 (nitric oxide synthase 1)
- Grm2 (glutamate metabotropic receptor 2)
- Chrm2 (cholinergic receptor, muscarinic 2)
- Htr3a (5-hydroxytryptamine receptor 3A)
- Gria1 (glutamate ionotropic receptor AMPA type subunit 1)
- Ache (acetylcholinesterase)
- Drd1 (dopamine receptor D1)
- Oprl1<m1Hubr>
- Crhr1 (corticotropin releasing hormone receptor 1)
- Htr2a (5-hydroxytryptamine receptor 2A)
- Grin2b (glutamate ionotropic receptor NMDA type subunit 2B)
- Dlg4 (discs large MAGUK scaffold protein 4)
- Cnr1 (cannabinoid receptor 1)
- Cyp2b3 (cytochrome P450, family 2, subfamily b, polypeptide 3)
- Gabrb3 (gamma-aminobutyric acid type A receptor subunit beta 3)
- Grin1 (glutamate ionotropic receptor NMDA type subunit 1)
- Cyp2c6 (cytochrome P450, family 2, subfamily C, polypeptide 6)
- Ctnnb1 (catenin beta 1)
- Ttc12 (tetratricopeptide repeat domain 12)
- Ntrk2 (neurotrophic receptor tyrosine kinase 2)
- Fkbp5 (FKBP prolyl isomerase 5)
- Bche (butyrylcholinesterase)
- Gad2 (glutamate decarboxylase 2)
- Fadd (Fas associated via death domain)
- Aldh2 (aldehyde dehydrogenase 2 family member)
- Drd3 (dopamine receptor D3)
- Npsr1 (neuropeptide S receptor 1)
- Tnf (tumor necrosis factor)
- Mapk1 (mitogen activated protein kinase 1)
- Il6 (interleukin 6)
- Adra2a (adrenoceptor alpha 2A)
